Acute fatty liver of pregnancy ORPHA:243367
Homo sapiens, Enrichr library Orphanet Augmented 2021

Set type: genes associated with a disease
Resource: http://www.orphadata.org/

Genes (101):
- RPL7 (ribosomal protein L7)
- HADH (hydroxyacyl-CoA dehydrogenase)
- PSMB7 (proteasome 20S subunit beta 7)
- RPL19 (ribosomal protein L19)
- ST13 (ST13 Hsp70 interacting protein)
- IMPDH2 (inosine monophosphate dehydrogenase 2)
- COX4I1 (cytochrome c oxidase subunit 4I1)
- RPL12 (ribosomal protein L12)
- SUCLG2 (succinate-CoA ligase GDP-forming subunit beta)
- POLDIP2 (DNA polymerase delta interacting protein 2)
- IARS2 (isoleucyl-tRNA synthetase 2, mitochondrial)
- COQ5 (coenzyme Q5, methyltransferase)
- NDUFB9 (NADH:ubiquinone oxidoreductase subunit B9)
- BTF3 (basic transcription factor 3)
- EIF3K (eukaryotic translation initiation factor 3 subunit K)
- EIF3D (eukaryotic translation initiation factor 3 subunit D)
- ECH1 (enoyl-CoA hydratase 1)
- MRPL37 (mitochondrial ribosomal protein L37)
- AHCY (adenosylhomocysteinase)
- PDHA1 (pyruvate dehydrogenase E1 subunit alpha 1)
- EEF1G (eukaryotic translation elongation factor 1 gamma)
- MMADHC (metabolism of cobalamin associated D)
- EIF3L (eukaryotic translation initiation factor 3 subunit L)
- AIFM1 (apoptosis inducing factor mitochondria associated 1)
- ATRAID (all-trans retinoic acid induced differentiation factor)
- HIBADH (3-hydroxyisobutyrate dehydrogenase)
- CHCHD3 (coiled-coil-helix-coiled-coil-helix domain containing 3)
- MRPS9 (mitochondrial ribosomal protein S9)
- ATP5F1C (ATP synthase F1 subunit gamma)
- RPL6 (ribosomal protein L6)
- DDOST (dolichyl-diphosphooligosaccharide--protein glycosyltransferase non-catalytic subunit)
- TIMMDC1 (translocase of inner mitochondrial membrane domain containing 1)
- UQCRFS1 (ubiquinol-cytochrome c reductase, Rieske iron-sulfur polypeptide 1)
- IMMT (inner membrane mitochondrial protein)
- DLD (dihydrolipoamide dehydrogenase)
- MRPL45 (mitochondrial ribosomal protein L45)
- APEH (acylaminoacyl-peptide hydrolase)
- MRPL15 (mitochondrial ribosomal protein L15)
- RPN2 (ribophorin II)
- FH (fumarate hydratase)
- SND1 (staphylococcal nuclease and tudor domain containing 1)
- HSD17B10 (hydroxysteroid 17-beta dehydrogenase 10)
- MRPL16 (mitochondrial ribosomal protein L16)
- VDAC2 (voltage dependent anion channel 2)
- MRPS27 (mitochondrial ribosomal protein S27)
- ECHS1 (enoyl-CoA hydratase, short chain 1)
- MDH2 (malate dehydrogenase 2)
- CS (citrate synthase)
- QARS
- EIF3I (eukaryotic translation initiation factor 3 subunit I)
- ATP5MC3 (ATP synthase membrane subunit c locus 3)
- GHITM (growth hormone inducible transmembrane protein)
- SDHB (succinate dehydrogenase complex iron sulfur subunit B)
- EIF2A (eukaryotic translation initiation factor 2A)
- RTCB (RNA 2',3'-cyclic phosphate and 5'-OH ligase)
- ADH5 (alcohol dehydrogenase 5 (class III), chi polypeptide)
- NDUFS2 (NADH:ubiquinone oxidoreductase core subunit S2)
- ATP5F1B (ATP synthase F1 subunit beta)
- SDHD (succinate dehydrogenase complex subunit D)
- TMEM14C (transmembrane protein 14C)
- GDI2 (GDP dissociation inhibitor 2)
- SAMM50 (SAMM50 sorting and assembly machinery component)
- RPS18 (ribosomal protein S18)
- KARS1 (lysyl-tRNA synthetase 1)
- LTAP1 (lipid transport auxiliary protein 1)
- UQCRC1 (ubiquinol-cytochrome c reductase core protein 1)
- RPL11 (ribosomal protein L11)
- ABCB7 (ATP binding cassette subfamily B member 7)
- MRPS18B (mitochondrial ribosomal protein S18B)
- HADHB (hydroxyacyl-CoA dehydrogenase trifunctional multienzyme complex subunit beta)
- RPLP0 (ribosomal protein lateral stalk subunit P0)
- EIF3H (eukaryotic translation initiation factor 3 subunit H)
- CCT8 (chaperonin containing TCP1 subunit 8)
- EEF1B2 (eukaryotic translation elongation factor 1 beta 2)
- RPL10A (ribosomal protein L10a)
- TUFM (Tu translation elongation factor, mitochondrial)
- SLC25A5 (solute carrier family 25 member 5)
- COQ9 (coenzyme Q9)
- COPZ1 (coat protein complex I subunit zeta 1)
- STOML2 (stomatin like 2)
- UQCRC2 (ubiquinol-cytochrome c reductase core protein 2)
- MRPS35 (mitochondrial ribosomal protein S35)
- GNPAT (glyceronephosphate O-acyltransferase)
- PSMC2 (proteasome 26S subunit, ATPase 2)
- ATP5PB (ATP synthase peripheral stalk-membrane subunit b)
- EIF3E (eukaryotic translation initiation factor 3 subunit E)
- PRDX3 (peroxiredoxin 3)
- PSMB1 (proteasome 20S subunit beta 1)
- MTCH2 (mitochondrial carrier 2)
- MTIF2 (mitochondrial translational initiation factor 2)
- PDIA6 (protein disulfide isomerase family A member 6)
- NDUFA8 (NADH:ubiquinone oxidoreductase subunit A8)
- RPL4 (ribosomal protein L4)
- COX6B1 (cytochrome c oxidase subunit 6B1)
- SUCLG1 (succinate-CoA ligase GDP/ADP-forming subunit alpha)
- ATP5PO (ATP synthase peripheral stalk subunit OSCP)
- ESD (esterase D)
- HADHA (hydroxyacyl-CoA dehydrogenase trifunctional multienzyme complex subunit alpha)
- DAP3 (death associated protein 3)
- AFG3L2 (AFG3 like matrix AAA peptidase subunit 2)
- ALDH9A1 (aldehyde dehydrogenase 9 family member A1)
